Organism: Xenopus laevis
Source: Alliance of Genome Resources disease annotations
Evidence codes: IEA electronic annotation

Associated genes (2):
- col1a1.S (collagen, type I, alpha 1 S homeolog): implicated via orthology, IEA based on COL1A1 (Hsa)
- col1a1.L (collagen, type I, alpha 1 L homeolog): implicated via orthology, IEA based on COL1A1 (Hsa)

Disease: dentinogenesis imperfecta
A tooth disease characterized by discolored, opalescent teeth that has material basis in mutation in the DSPP gene on chromosome 4q22.
Identifier: DOID:4154
Synonyms: capdepont teeth; Dentinogenesis Imperfecta 1; Dentinogenesis Imperfecta, Shields Type 2; Dentinogenesis Imperfecta, Shields Type Ii; DENTINOGENESIS IMPERFECTA TYPE 2; Dentinogenesis Imperfecta without Osteogenesis Imperfecta
Parent terms: is a autosomal dominant disease; is a tooth disease; is a Tooth Abnormalities
Child terms with annotated genes: osteogenesis imperfecta type 1 (2)
